Organism: Rattus norvegicus
Source: Rat Genome Database Pathway Ontology annotations
Evidence codes: IDA direct assay; IMP mutant phenotype; ISO sequence orthology; NAS non-traceable author statement

Genes annotated directly (15):
- Igf1r: IDA PMID:20042609; IMP PMID:15272025; ISO from PID; 1 more
- Igfbp2: ISO PMID:15862547
- Igfbp1: ISO PMID:15862547
- Igf1: IDA PMID:16083987; ISO from PID; ISO PMID:15862547; 1 more
- Igfbp5: ISO PMID:15862547
- Igfbp3: ISO PMID:15862547
- Irs1 (insulin receptor substrate 1): IMP PMID:15272025; ISO from PID
- Igfbp6: ISO PMID:15862547
- Grb2 (growth factor receptor bound protein 2): IMP PMID:15272025; ISO from PID
- Igf2: ISO PMID:15862547
- Irs4 (insulin receptor substrate 4): NAS PMID:17720279
- Esr1 (estrogen receptor 1): IDA PMID:20042609
- Igfbp4: ISO PMID:15862547
- Igfals: ISO PMID:15862547
- Wdr6 (WD repeat domain 6): NAS PMID:17720279

Genes annotated directly: ISO from PID (25):
Akt1, Bad, Bcar1, Crk, Crkl, Grb10, Hras, Irs2, Nck2, Pdpk1, Pik3ca, Pik3r1, Prkcd, Prkcz, Prkd1, Ptpn1, Ptpn11, Pxn, Rack1, Raf1, Rps6kb1, Shc1, Sos1, Ywhae, Ywhaz

Pathway: insulin-like growth factor signaling pathway
Insulin-like growth factor signaling plays important roles in cell growth and proliferation. Produced primarily by the liver in response to stimulation by growth hormone (GH), the proteins activate cognate receptors to prompt intracellular signaling pathways and cell growth in a variety of tissues. Deregulation of the pathway has been associated with various conditions, including cancer.
Identifier: PW:0000238
Parent terms: is a growth factor signaling pathway; is a peptide and protein hormone signaling pathway
Child terms with annotated genes: altered insulin-like growth factor signaling pathway (1)
